Organism: Homo sapiens
Source: Enrichr library DisGeNET
Set type: genes associated with a disease
Resource: https://www.disgenet.org

Genes (11):
- MAF (MAF bZIP transcription factor)
- HMX1 (H6 family homeobox 1)
- VSX1 (visual system homeobox 1)
- FOXE3 (forkhead box E3)
- FOXC1 (forkhead box C1)
- PITX3 (paired like homeodomain 3)
- BFSP2 (beaded filament structural protein 2)
- PXDN (peroxidasin)
- CYP1B1 (cytochrome P450 family 1 subfamily B member 1)
- COL4A1 (collagen type IV alpha 1 chain)
- PITX2 (paired like homeodomain 2)

Gene set: Irido-corneal dysgenesis
